# GOBP_PODOSOME_ASSEMBLY

Organism: Mus musculus
Source: MSigDB 2026.2.Mm, GO biological process

podosome assembly

Members (29):
Dock5, Arhgef2, Fscn1, Diaph3, Mapk9, Tns3, Asap1, Il5, Lcp1, Sh3pxd2b, Rhoa, Arpc2, Src, Asb2, Palld, Bin2, Gsn, Mapk8, Hck, Cttn, Msn, Dbnl, Arhgap35, Farp2, Rho,
Csf2, Tnf, Kif9, Arhgef5

Exact source: GO:0071800
